# L-ascorbic acid biosynthetic process

Organism: Xenopus tropicalis
Source: Gene Ontology annotations
Aspect: biological process
Evidence codes: IBA biological aspect of ancestor; ISS sequence or structural similarity

The chemical reactions and pathways resulting in the formation of L-ascorbic acid; L-ascorbic acid ionizes to give L-ascorbate, (2R)-2-[(1S)-1,2-dihydroxyethyl]-4-hydroxy-5-oxo-2,5-dihydrofuran-3-olate, which is required as a cofactor in the oxidation of prolyl residues to hydroxyprolyl, and other reactions.

Genes annotated directly (2):
- LOC101733882 (L-gulonolactone oxidase): involved in, IBA
- rgn (regucalcin): acts upstream of or within, ISS

Identifier: GO:0019853
Synonyms: ascorbate biosynthesis; ascorbate biosynthetic process; L-ascorbic acid anabolism; L-ascorbic acid biosynthesis; L-ascorbic acid formation; L-ascorbic acid synthesis
Parent terms: is a L-ascorbic acid metabolic process; is a water-soluble vitamin biosynthetic process; is a monosaccharide biosynthetic process; is a carboxylic acid biosynthetic process; is a lactone biosynthetic process
